# MHC CLASSII DLBCL

Organism: Homo sapiens
Source: SignatureDB (Staudt laboratory)

Genes (8):
CD74, HLA-DMB, HLA-DPA1, HLA-DPB1, HLA-DQA1, HLA-DQB1, HLA-DRA, HLA-DRB1
